# ZHX2 (zinc fingers and homeoboxes 2)

Organism: Homo sapiens
Source: ChEA3, Enrichr query co-occurrence library
Content: the 300 genes that most often appear with the factor in gene lists submitted for enrichment analysis

Co-occurring genes (298):
PXDN, NCOA3, BHLHE40, EGR1, HOOK2, JUN, LRIG1, HHAT, ZFP36L1, DDIT4, CDKN1A, PLPPR3, PTP4A3, IRS2, TNS3, DUSP12, CTDSP2, SMIM29, ABCA1, ARID5B, PIK3R1, NDRG1, BCL6, ATF3, HIVEP2,
TRIB1, PDE4B, KLF4, FOXO1, FOSL2, KLF6, TXNIP, FOS, CELSR1, ZMIZ1, NR4A2, NFIA, ST3GAL1, SERPINB8, ZBTB20, PFKFB3, DUSP6, AURKB, BTG2, BTG1, ETS1, ATXN1, GADD45A, NFKBIA, CCND2,
DUSP5, ID3, SMAD3, ABLIM1, JAG1, NFIB, MTSS1, HOOK1, SGK1, CHD6, AHNAK, MRTFA, ZEB2, FOXP1, ZFHX3, ITPKB, CXCR4, LONP1, VEGFA, PRNP, BACH2, MYC, NAV2, NEDD9, RORA,
NFIL3, RHOB, FYN, CRIM1, ALCAM, DDR2, GATD3, TNS1, CDK6, GADD45B, NRP1, PHLDA1, BCL2, TGFBR2, PRKCE, ID2, JARID2, PRKCSH, JUNB, IGF1R, SMARCA2, NEDD4L, ARRDC3, ERRFI1, DUSP4,
DPYSL2, SOX9, THBS1, PMEPA1, PIGU, ETS2, SLC7A5, SMAD7, TSC22D3, PLPP3, TNFAIP3, TRPS1, ST6GAL1, IER3, NR3C1, SULF2, POLR1G, TLE1, PKN1, NCOR2, CCND1, TRIB2, SORL1, ZFP36L2, TRAF3,
MLF2, SOX4, FLNB, MTUS1, CITED2, PBX1, TGIF1, CHD7, KLF9, RGS2, AUTS2, DLEC1, FBXO32, IRF2, IRF1, ADGRL2, FOXO3, VCAN, ATP1B1, MAF, SVIL, KDM6B, DHRS3, DUSP10, BIRC3,
CXXC5, IRS1, AKAP12, TSC22D1, ITM2C, CD44, NIBAN1, RXRA, NRIP1, TCF7L2, ETV6, PALLD, RUNX1, SATB1, EPAS1, SLC2A1, TGFBR3, IGFBP3, KANK1, FNDC3B, TRIO, SLC7A11, MYO10, LPP, ATP2B4,
ARHGEF3, PITRM1, SNTB1, DNPEP, GSE1, MARCKS, PXMP2, NFATC1, NUAK1, HECA, LRATD2, MEF2C, KLF10, PDE4D, ENC1, PSAT1, PRKCA, MXI1, SERPINE2, PAG1, CREB5, ZFP36, ARL4C, CDH2, SETBP1,
SDC4, MGLL, CEBPD, LTBP1, CUX1, SLCO3A1, UTRN, PRDM1, TIMP2, EFNA2, NOTCH1, NR2F2, CBLB, IGFBP5, LPAR1, COL1A1, RND3, EFNA5, FRMD4A, YPEL2, FOXN3, ACTN1, PDPK1, PDLIM5, SEMA3C,
CD55, CD9, LAMC1, EXT1, PRKCH, ADM, EGFR, STC2, BCL11A, XYLT1, GDF15, DAPK1, IRF2BP2, CHST11, SAMD4A, EZR, ITPR1, TPM1, EGLN3, IQGAP2, GSN, MAFB, RIN2, CD82, ANXA2,
NELL2, VIM, TINAGL1, CHST15, IFITM3, DAAM1, ITGA6, LMO4, CSRNP1, HIF1A, TGFB2, ABTB2, CEBPB, PSD3, ANK3, LGALS3BP, VAV3, HSPB1, SLC2A3, ELL2, MAML3, AGO2, CLIC4, ANK1, GRB10,
MAFF, APP, EFNB2, JUP, MYCBP2, ID1, RERE, PLK2, SPRED2, SASH1, ZMYND8, TEAD1, NFIX, STAT1, CADM1, PITPNC1, BCL3, KLF13, SPATA13, ARHGAP26, INSIG1, HDAC9, BASP1
